Organism: Schizosaccharomyces pombe
Source: PomBase single-locus phenotype annotations

Genes whose perturbation gives this phenotype (1):
- trm6 (translation initiation factor eIF-3 gamma subunit Gcd10): trm6delta (deletion, Other) PMID:40829803

Phenotype: abnormal tRNA modification at postion A58
A cellular process phenotype observed in the vegetative growth phase of the life cycle in which tRNA modification at position A58 is abnormal
Identifier: FYPO:0008451
Parent terms: is a abnormal tRNA modification
